Organism: Danio rerio
Source: FishEnrichr library Phenotype GeneRIF Predicted zscore
Set type: genes predicted for the term from their co-expression with genes already linked to it

Genes (102):
gna12a, sele, creb3l2, myo1ea, klf17, plxnb2a.1, jupa, popdc2, wt1b, heg1, hspa12b, gata5, cav1, prdm5, ehd1b, vclb, esama, angptl2b, trpv4, cyp1c1, ccn2a, itga5, tmem88a, igf2b, efnb2b,
kdr, tie1, aqp8a.1, tbx20, tek, erbb2, cavin1b, tgfb3, tgfb1a, il6st, wls, rock2a, tll1, elovl7b, cmlc1, tnfrsf1a, dhh, tnnt2a, acvrl1, myo1cb, timp2a, lama5, hspb7, flt1, ccbe1,
cnn2, egr1, tmprss4a, urp1, mmp2, rhoua, bmp10, krt8, sox7, cdh5, net1, gata6, ptges, dlx5a, egfl7, ism1, kdrl, grhl3, rnf207b, gas6, kank2, klf6a, dlx4b, mylk3, mcamb,
erg, ebf2, ltbp3, wwtr1, msrb3, pard6gb, dlc, f10, notch1b, gata4, ednraa, cldne, ccdc80, adgra2, piezo1, slc35c1, ackr3b, stab2, etsrp, dusp6, epas1b, nppa, amotl2a, sox18, ahr2,
grhl1, flt4

Gene list: intersegmental vessel
